Organism: Homo sapiens
Source: Harmonizome dataset HPO Gene-Disease Associations
Set type: phenotype
Association: gene-phenotype associations by mapping disease genes to disease phenotypes
Measurement: association by data aggregation

Genes (14):
FLCN, MSH2, OCRL, APC, PTCH2, HSPG2, MSH6, SUFU, WRN, PTCH1, OFD1, SOX10, MLH1, KAT6B

Gene list: neoplasm of the oral cavity
A tumor (abnormal growth of tissue) of the oral cavity. (Human Phenotype Ontology, HP_0100649)
Link: http://compbio.charite.de/hpoweb/showterm?id=HP:0100649
